# COLO205

Organism: Homo sapiens
Source: Harmonizome dataset DepMap CRISPR Gene Dependency
Set type: cell line
Association: gene-cell line associations by sensitivity of cell line to gene knockdown
Measurement: relative cell proliferation

Genes (1207):
EYA4 SCG3 IFNGR1 PDE7B GPR82 CNST SNTG1 METTL6 LRFN2 C4BPA TBPL1 FAM9C S100B PDE1A ALDH8A1 NUDT9 ABI3BP DMGDH RXFP2 CCR8 STMND1 TMEM267 RNF24 AGR3 FOXP4
AP1AR GALNTL5 ZNF649 ZNF44 LY6H GPR55 DDX60L UBL3 ZNF573 MTFR2 KLF12 UGT2B4 KIF4B ZNF107 PTBP3 EGFL6 FGG TREML1 HMGN5 DNAI4 RAB11FIP1 GLP1R MMAB PCDHA2 KLRB1
SHISA4 MARCO ZNF20 GPAT3 FER WFDC13 SLC2A8 FGGY CPLX3 DSG2 GSKIP UBE2B ZNF454 DGKG RGMA TREML4 A1CF BICRAL PRICKLE4 COL4A2 AMZ2 USP47 TCEAL7 SIRPB2 STYX
AGR2 ZCWPW2 GP5 FRK NAT2 ADGRG4 ATXN3L NIBAN2 G2E3 FADS1 SERPINA9 PDGFD UNC5CL IFNAR1 TYW5 TAX1BP1 PSCA C18orf63 SYT14 KPNA5 TMEM109 CD4 ANP32A EDARADD UGT2B17
GIMAP4 CISD2 TMEM50A SPATA4 TAS2R38 MCCC2 SAYSD1 NEU4 OLIG3 LEPROTL1 PATE2 FAM149A CERS5 SEC24B DNAJC27 FAM9A SYPL1 TSPAN32 CASP5 PDIA6 PBK STARD4 MYO16 STPG2 CEP19
MCFD2 CCDC102B HIGD1A DCPH1 CPXM1 PEX39 TIGAR TSPO2 ZNF669 NAA60 FRS3 PRKAR1B PLEKHA6 KIAA1586 ZNF681 DEFB1 TMEM154 RCHY1 CCDC88C FBXW10 IL22RA2 IL3 CAV3 SKAP2 MAGEA1
SFT2D2 HCAR2 PRR18 TRMT11 CCDC68 GALR2 FILIP1 S100G ADAD1 CHURC1 CD46 STMN4 TREML2 ZNF81 ZNF354A TCEAL5 CREB3L1 TBX5 PSG11 TRAPPC3L LIG4 PGC TAL2 AKR1B10 OSBPL5
KBTBD3 JAKMIP2 TSPAN17 SAT2 CFAP43 GLMP PLA2G4E RFLNA ADAM18 CNPPD1 KRTAP13-2 SPESP1 ENTPD4 RIPK1 ATP6V1G3 SPATA21 LONRF1 TMPRSS4 ZNF471 CLIC2 USP40 ZFP62 BKGD TEX29 RAB33A
HES2 DDX53 CAPZA3 SENP5 MMP26 PARPBP FABP2 KLF3 GATA6 SORBS2 BLTP3B POLN TANC2 SEC22A ENTPD8 SLC23A1 ZNF620 CSF2 PRR35 GINM1 SLC35D3 EID2B ANXA10 TANK C17orf107
OLFML1 DRAM2 PIGZ MRGPRX1 ZNF391 TEX38 TMEM131 BEST4 WDR72 GSDME RBM20 IGFBP5 RAP1A RBPJ OTUB2 TMEM176B STAB2 EFCAB13 DRC9 FAM43B CRISPLD2 CD163L1 ERICH6B ZNF518B SENP7
FOXA2 KTN1 MUC4 NT5C3A SPATA3 KRTAP19-6 FERMT1 OSCP1 ZNF695 CDC25C HSPB8 AK8 PEX7 PTPRN TDRD9 MEIOB ATF6 IBSP ZNF136 INTU ZBTB26 EML1 DIRAS1 C4BPB PFN3
PADI3 ZNF530 C18orf32 CCDC82 JAM3 PTPN9 IL17A TLCD2 RGN MFAP3L TNS4 CD151 ABCC2 ZDHHC20 TDRP OSTN LCN8 CETN2 FBXO9 CIMIP5 APLN H1-3 TAS2R8 ARMCX4 LYVE1
ZNF844 LDHAL6B TMPRSS11A MAN2A1 CCDC60 SPARCL1 NUP37 ZNF672 STC1 HDAC4 C5orf47 RBM7 HSPBAP1 KRTAP13-1 FAM171B TPTE2 ZNF737 PACSIN1 TEX19 TSPAN16 CD244 ZDHHC13 CTDSPL2 ZNF728 MTA3
SLC35A3 MALT1 PTPRE RMDN1 EGFL7 CARD16 MYMK KCNJ13 PIH1D2 NPNT TAS1R3 ZGPAT UPF3A SEPTIN4 PIBF1 CLEC4C KLRC3 SPATA24 CCDC66 TRIM10 H2BC10 ANHX SELENOP SYT8 VAMP7
HELT ZNF766 ANKRD62 FSCB ETFDH SPOCK1 FMR1 CCNE2 EFCAB14 CLTRN RDH16 PIP5KL1 ATRAID TPRG1L ZCCHC12 UGGT1 PTGDS ANKRD22 HNF1A RDH8 CAMTA2 BIK AIFM2 GPR68 METAP1D
STIM2 CFHR3 FOXL2NB ABHD5 THBS4 SLC2A2 DPEP1 TMCO2 CNPY1 ANKRD10 IFNG TMEM278 IL20RB ZFAND3 F13A1 PCDHA8 BEGAIN MC4R SGK1 LRRIQ3 PRDM15 MAGEC3 KLHL17 CSNK2A1 RAPGEF5
LYRM2 IFRD1 SCMH1 DUSP4 CCBE1 CIMAP1A ADCY5 TMEM225 PCBD2 ZNF891 GLOD4 ELMO3 POLR3G PROS1 OBI1 ATP4B RHBDD1 DPCD PLEK2 MAP2K1 AZGP1 SETD4 PRRC1 PARD6A ZNF134
RNF212 CYLC1 IL17F MFAP2 RHOG SERTAD2 ZNF268 LRRC27 TMEM25 GNB4 BATF ZNF836 GLT6D1 TRERF1 THEMIS2 MBNL2 SLC17A3 MPG FAS CD40 GNG12 ZMYM5 SCARA5 GOLPH3L PIKFYVE
SLC49A3 S100A8 NIT1 ARG1 CBL GLO1 STAM2 DTX3L FLCN LRRC63 ZNF490 CADM3 FOXP1 ELOVL3 ZBTB8A ADAM21 ZNF610 SYNE3 KRT74 ZNF780A RNF144A SCYL3 MPDU1 IQUB ZBED8L
AGRN HMGXB4 IQGAP2 ZNF135 SMAD1 IKZF5 THNSL1 RHOU CADM2 TSLIG3A HNRNPDL CD37 RGL1 C2CD2L HTR2B OARD1 YIPF5 CCDC89 FBN3 HOXD3 ARC MISP KLKB1 PLEKHN1 CPD
DCN KCNQ2 CENPO JPT1 PIM3 ZNF699 GAL3ST2 CCDC186 ZMIZ2 IL17RC DYNLT2 SLC33A2 DNAJB4 MOGAT1 TNFSF14 PAX4 CEP44 TRIB2 PABPC5 THY1 C8orf82 ACOD1 MYSM1 PPP3CA COL23A1
DRD3 ADGRA2 SEMA4F SLC51A PRRG1 TGIF1 XBP1 ZNF565 ODF2L TAS2R19 CD274 FKBPL SLURP1 SP140L FAM47A CEND1 UIMC1 TNFRSF10C EGR3 DIABLO PDE6H RCC2 RNF223 PCDHA1 ZNF37A
BMP2K FAM111B MGAT4A CASKIN2 MAGEB18 CLDN10 ARMC9 IRF3 NEURL1 ZNF879 GOLGA7 MGAT4B AQP12B BRAF FBXO2 TNS3 ROM1 CELA2A TAS1R2 GRXCR2 XIRP1 PDE9A TMEM51 OPRL1 KHDRBS3
ZNF878 GRAMD1C CRELD2 C2orf42 DAAM2 THAP3 SLC5A6 H4C5 NCAN RPS6KA6 ATP5MK TAF11 ZNF76 PCDHB15 AFAP1L2 GRK7 ZNF514 ANKRD50 SPATA33 LCA5 APOL6 PKHD1 ACAP2 PSME4 TCEANC2
MAGEA11 TTLL6 LRCH1 FAM13A LACC1 RBIS DEFB136 IL21 PPP2R5A ODR4 HES5 PDLIM3 CRIP1 NALF2 CIMIP7 RHBDL2 RBM44 CCNT2 PINX1 SAPCD2 PAIP2 EPM2A LRRC61 NUDCD1 SLC24A1
TCEAL8 PPP4R4 C1orf159 KPLCE GABRA4 AGTRAP IL32 AS3MT TMEM169 CACNG5 DUSP2 TNFRSF8 ZNF446 LCE4A CCDC166 ANOS1 STAT1 STYK1 GPR180 FCN2 BCL11B HHIP EXD3 SYNGR4 CCDC28B
PIAS1 BMP7 CYB5R4 IL36G CST1 TPD52L2 PLAC9 NFIL3 TDP2 PLPPR1 WASF2 G3BP1 CNTD1 AXDND1 SP1 METTL5 ZNF627 HMGB2 VPS26C REP15 TMEM204 ERLN LRRTM3 THAP5 TCF7
LGR6 RIMKLB MYL12B USP45 TAF7L GNPNAT1 CSF2RB ITGA3 GNGT2 MZB1 RD3 CENPQ APPBP2 PCM1 ZNF84 AP1S2 VPS4B PROC TMEM236 TSPOAP1 MICU3 F7 NAT9 TTC7A H2BC17
FPR2 C4orf36 SSBP2 MYB AKAP11 DRG1 MUC20 RAPGEFL1 ESRRA NKX6-1 AKR1B15 PTPRJ ZNF528 DPH5 PRR5 IFFO1 SPAG6 PDCD1 SLC66A1 DNAJC15 TBC1D17 HBZ MBL2 BCO1 ALDH6A1
MCAM JMY PSAP PCYOX1 AK7 TOP6BL IL31RA CFHR5 KLF1 NEK3 DEFB132 ITPK1 C4orf51 SCRIB B2M SNAI3 MAN1B1 ACAD10 DAPK2 LAMB2 NSUN7 CHRNB4 CLNK PEX19 MXI1
TAT FBLN2 CDCA3 MACROH2A1 CTNNB1 NCR3 HCRTR1 MAPK1 IL17B PCGF6 SLC33A1 ACKR5 BPI UPK3A SPAG8 ITGB1 ZNF346 KMT5B RTP1 RAB4A ZNF273 ABCG1 PRMT8 SLC2A12 MYBPC2
PXYLP1 CCDC110 APC DPYD ATP6V1C2 CYP2C18 TEX47 CHRND RGS17 SREK1 RBM24 ZNF749 SPMIP9 FBXW5 KRTAP12-3 LRWD1 UCN3 CCL11 EEF1E1 ASCL5 NPR3 CCDC24 GRK6 KCTD12 BRK1
NTMT1 TIGIT ALKBH8 GUCA2B FCRL4 ARHGAP5 TRPV3 TMEM243 DESI1 DGKH COL9A2 ZNF785 FRMD1 KANK2 PPCS SRARP PARD6B TPD52 SPINK5 LRP2BP IFI44L CDK15 HACD3 SNCAIP PANX1
ADAMTS3 ZNF473 TEC PIWIL1 CCDC134 TTC32 LINGO1 ALOX12B SPTB TXNDC15 ZNF157 ZNF821 NPPC NEDD9 SYT3 CPN2 TNFRSF6B IGFL3 CAPN14 LMNTD2 KCNK17 TSEN15 DPYSL4 TMEM276 TNFRSF18
RPS27L TMEM120B SLC25A34 DIRAS2 TRAF3IP2 TIMP2 ELAVL1 APP RNF151 CHMP1A NLRP1 COP1 PSME3IP1 NAXE TMPRSS5 H3C6 ATG9A DUSP19 ZNF558 TBC1D19 GRM8 ANKRD12 FURIN ARMCX5 SERPINA4
ANGPT1 PSME2 SBF2 DFFA TECTB JAM2 SLC25A31 DYRK1A ARHGEF25 MORC1 MED23 ATP1B2 MB21D2 C10orf120 RND2 BRMS1L TAF15 TMEM237 SOX9 SLITRK4 FBRSL1 ZNF232 OC90 SLC22A2 SLC20A1
DRD2 JSRP1 PCDHGA12 NDUFS4 OLFML2A ADAT1 MFSD2B C2CD5 ZNF33B PRMT2 INTS13 ST14 ELOVL2 RGR PPP1R15A GMEB2 DISC1 IER3IP1 ZNF200 EXOC3L2 KLHDC2 HSBP1L1 PAPSS1 RBMXL3 RASA2
MCTS1 PPBP PCDHA11 ZKSCAN5 SERPINA10 UTS2R BAIAP3 STAG1 ALPP FGF6 RHBDL1 IGF1R MGAT3 ADGRG6 SMOX LRG1 PTCH2 RTBDN AKR7A3 NUFIP2 IL33 FBF1 CCND3 IPMK ARL8B
GSC2 TOM1L1 NME5 CFAP91 WDR45 FMO2 TMCO5A PCDHB5 SLC7A1 AASDH KCNK1 FOXN1 ZNF551 PLA2G2F PPP1R13B RELL2 LDLRAD2 ANXA7 MGP FAM43A CATSPERQ KIAA1210 ZNF148 TLX3 STRA6
MAP7 TOR3A TAS2R20 CNTN1 NHERF4 TCEA2 COL4A1 TAPT1 DEFB126 FTSJ1 RRAS2 PLA2G4D VMA21 ADH4 NAP1L4 IFT43 RPGR ZNF263 RAB3B HSPB2 SECTM1 PSMB10 DNTTIP1 KCNRG PRKACA
KBTBD11 MSL1 CCL27 CLCN1 PGM3 CTNNA1 CALHM2 NPHS2 KCNJ1 ATXN2L MFGE8 ACVRL1 CCL22 TREX2 ANKIB1 TSHR HOXB2 PCDHGA1 IFT172 ZNF322 ARHGAP11A MS4A8 MTMR12 RNF166 TBCK
RPS6KA3 GRHL2 SLC25A22 FANCD2OS TPM4 ABCA5 RECQL ICOS TLR6 MIMS1 MMP27 MSI1 DUSP9 ARHGAP44 TMEM209 GPR157 PDS5B PLEKHG4B CCDC61 SCRN2 DNAJB6 FAM53A CNKSR3 SDHAF3 IFNAR2
CDC34 BAALC SLC1A5 HS1BP3 WSCD2 LRRC19 KIR2DL1 KLHL3 STUM QRFP U2AF1L4 NMNAT3 LAMP2 WNT8A NQO2 CNOT10 CCNC MAP2K4 TCEAL9 SERPINA5 UGT2B11 WDR19 GSX1 TMEM207 NKAPD1
H2BC26 SUV39H2 MAP2K5 CTC1 GRB14 RRAGC NUCKS1 XXYLT1 CEMIP TMEM121 SAMD4B MAMLD1 COIL CHTF18 CEBPB SKIL MAN2A2 USF2 KLK7 UFC1 PRKG1 HNF4A DGAT2 PHF10 SMIM29
ZMAT4 TMEM212 IRS2 USP16 SPRY3 PGGHG LRRTM4 TBATA PPP6R3 BLOC1S1 PJVK GAL MYO7A LRRC18 CBR1 BTG4 MTFR1L SLC7A2 RABIF MGST1 MEAF6 PIK3C2G ODAM CALY SLC30A5
BECN1 TUBB2A LMO7 CEP68 IL13 RPUSD1 KRT39 SND1 KRT37 INHA RHBDF2 GATAD2B ZMAT3 SAXO5 ATAD3C DHODH ENOX2 PLBD1 ZC3H14 RAPGEF2 WFDC5 PPEF2 NHLRC4 TRABD2A HTR6
INSYN1 PLEKHG5 DLX3 HSPG2 DHX58 SH3BGR SLC11A1 CSNK1G2 GNGT1 BMP3 ABCC9 GSG1 WNT5B GNAT3 H2AC11 MMP21 IGSF21 FSBP MED15 ANPEP EIF4E2 ZC3H4 PDE6D ZNF569 EPOR
TFDP3 CA5A ELF2 DPH1 PNCK GNRH1 GSTO2 STN1 SIX5 MAFA EYS CCDC116 PRKD3 PCED1A TMEM167A PDIA3 ODF1 MBD3L1 NXPE2 GAP43 CREBRF MSS51 PIN1 TCL1B IFNA5
COLEC12 MCEE CIB4 FGB MEGF9 ZNF707 SPOCK2

Link: https://depmap.org/portal/cell_line/ACH-001039
